# 90S preribosome assembly

Organism: Aspergillus nidulans FGSC A4
Source: Gene Ontology annotations
Aspect: biological process
Evidence codes: IEA electronic annotation

The aggregation, arrangement and bonding together of proteins and RNA molecules to form a 90S preribosome. The 90S preribosome represents the complex that forms on the primary rRNA transcript before it splits into the small subunit and large subunit portions.

Genes annotated directly (1):
- ANIA_02147 (protein rrp5): involved in, IEA

Identifier: GO:0034463
Parent terms: is a protein-RNA complex assembly; part of cytosolic ribosome assembly
